# oculopharyngeal muscular dystrophy 1

Organism: Homo sapiens
Source: GenCC gene-disease validity submissions

Genes (1):
- PABPN1 (poly(A) binding protein nuclear 1): strong (autosomal dominant, PanelApp Australia) PMID:19080757 PMID:33805441; strong (autosomal recessive, PanelApp Australia) PMID:19080757 PMID:33805441

Identifier: MONDO:0958176
